# Non Classical Monocyte (id:474)

Organism: Homo sapiens
Source: Enrichr library HuBMAP ASCT plus B augmented w RNAseq Coexpression
Set type: marker genes of a cell type
Resource: https://hubmapconsortium.github.io/ccf-asct-reporter/

Genes (100):
- VNN2 (vanin 2)
- CCR5 (C-C motif chemokine receptor 5)
- GIMAP4 (GTPase, IMAP family member 4)
- CYTIP (cytohesin 1 interacting protein)
- MS4A14 (membrane spanning 4-domains A14)
- FCGR2B (Fc gamma receptor IIb)
- AIF1 (allograft inflammatory factor 1)
- BIN2 (bridging integrator 2)
- GPR65 (G protein-coupled receptor 65)
- NCF4 (neutrophil cytosolic factor 4)
- CYTH4 (cytohesin 4)
- LILRA1 (leukocyte immunoglobulin like receptor A1)
- CSF2RB (colony stimulating factor 2 receptor subunit beta)
- SIGLEC9 (sialic acid binding Ig like lectin 9)
- TAGAP (T cell activation RhoGTPase activating protein)
- SASH3 (SAM and SH3 domain containing 3)
- CYBB (cytochrome b-245 beta chain)
- TLR8 (toll like receptor 8)
- SLA (Src like adaptor)
- ITGB2 (integrin subunit beta 2)
- CD86 (CD86 molecule)
- MYO1F (myosin IF)
- CLEC7A (C-type lectin domain containing 7A)
- APOBR (apolipoprotein B receptor)
- CD52 (CD52 molecule)
- ITGAM (integrin subunit alpha M)
- CSF3R (colony stimulating factor 3 receptor)
- NKG7 (natural killer cell granule protein 7)
- SPI1 (Spi-1 proto-oncogene)
- P2RY13 (purinergic receptor P2Y13)
- MNDA (myeloid cell nuclear differentiation antigen)
- CD48 (CD48 molecule)
- GIMAP5 (GTPase, IMAP family member 5)
- NCF1C (neutrophil cytosolic factor 1C (pseudogene))
- CD300LF (CD300 molecule like family member f)
- SIGLEC7 (sialic acid binding Ig like lectin 7)
- CCR2 (C-C motif chemokine receptor 2)
- ARHGAP9 (Rho GTPase activating protein 9)
- NFAM1 (NFAT activating protein with ITAM motif 1)
- HK3 (hexokinase 3)
- FCGR2C (Fc gamma receptor IIc (gene/pseudogene))
- MPEG1 (macrophage expressed 1)
- LYZ (lysozyme)
- IGSF6 (immunoglobulin superfamily member 6)
- HAVCR2 (hepatitis A virus cellular receptor 2)
- CTSS (cathepsin S)
- NCKAP1L (NCK associated protein 1 like)
- PTPRC (protein tyrosine phosphatase receptor type C)
- LRRC25 (leucine rich repeat containing 25)
- NCF1B (neutrophil cytosolic factor 1B (pseudogene))
- TYROBP (transmembrane immune signaling adaptor TYROBP)
- HCK (HCK proto-oncogene, Src family tyrosine kinase)
- GMFG (glia maturation factor gamma)
- LAIR1 (leukocyte associated immunoglobulin like receptor 1)
- LAPTM5 (lysosomal protein transmembrane 5)
- EVI2B (ecotropic viral integration site 2B)
- CD300LB (CD300 molecule like family member b)
- PARVG (parvin gamma)
- FGR (FGR proto-oncogene, Src family tyrosine kinase)
- PSTPIP1 (proline-serine-threonine phosphatase interacting protein 1)
- PLEK (pleckstrin)
- GIMAP8 (GTPase, IMAP family member 8)
- LST1 (leukocyte specific transcript 1)
- ARHGAP25 (Rho GTPase activating protein 25)
- LILRB2 (leukocyte immunoglobulin like receptor B2)
- RASAL3 (RAS protein activator like 3)
- C1orf162 (chromosome 1 open reading frame 162)
- MS4A6A (membrane spanning 4-domains A6A)
- ARHGAP30 (Rho GTPase activating protein 30)
- CR1 (complement C3b/C4b receptor 1 (Knops blood group))
- FGL2 (fibrinogen like 2)
- MYO1G (myosin IG)
- CLEC12A (C-type lectin domain family 12 member A)
- ITGAL (integrin subunit alpha L)
- ITGAX (integrin subunit alpha X)
- SNX20 (sorting nexin 20)
- FCER1G (Fc epsilon receptor Ig)
- NCF1 (neutrophil cytosolic factor 1)
- IKZF1 (IKAROS family zinc finger 1)
- IL10RA (interleukin 10 receptor subunit alpha)
- CD244 (CD244 molecule)
- DOK2 (docking protein 2)
- PIK3R5 (phosphoinositide-3-kinase regulatory subunit 5)
- FGD2 (FYVE, RhoGEF and PH domain containing 2)
- FCGR3A (Fc gamma receptor IIIa)
- AOAH (acyloxyacyl hydrolase)
- DPEP2 (dipeptidase 2)
- JAML (junction adhesion molecule like)
- RNASE6 (ribonuclease A family member 6)
- WAS (WASP actin nucleation promoting factor)
- CCR1 (C-C motif chemokine receptor 1)
- TIPE2 (TNF alpha induced protein 8 like 2)
- CD84 (CD84 molecule)
- CD300A (CD300a molecule)
- LILRB1 (leukocyte immunoglobulin like receptor B1)
- CD53 (CD53 molecule)
- LCP2 (lymphocyte cytosolic protein 2)
- ALOX5AP (arachidonate 5-lipoxygenase activating protein)
- LY86 (lymphocyte antigen 86)
- MS4A7 (membrane spanning 4-domains A7)
